Set: TRIM26
Species: Homo sapiens
Database: Harmonizome dataset Pathway Commons Protein-Protein Interactions
Description: tripartite motif containing 26. The protein encoded by this gene is a member of the tripartite motif (TRIM) family. The TRIM motif includes three zinc-binding domains, a RING, a B-box type 1 and a B-box type 2, and a coiled-coil region. The protein localizes to cytoplasmic bodies. Although the function of the protein is unknown, the RING domain suggests that the protein may have DNA-binding activity. The gene localizes to the major histocompatibility complex (MHC) class I region on chromosome 6. Alternatively spliced transcript variants encoding the same protein have been found for this gene. [provided by RefSeq, Jun 2011] (NCBI Entrez Gene Database, 7726)
Link: http://www.ncbi.nlm.nih.gov/gene/7726
Set type: interacting protein
Association: protein-protein associations from low-throughput or high-throughput protein-protein interaction data
Measurement: association by data aggregation

Genes (33):
- RNF2 (ring finger protein 2)
- TRIM41 (tripartite motif containing 41)
- SON (SON DNA and RNA binding protein)
- RNF10 (ring finger protein 10)
- UBE2D2 (ubiquitin conjugating enzyme E2 D2)
- MNAT1 (MNAT1 component of CDK activating kinase)
- UBR5 (ubiquitin protein ligase E3 component n-recognin 5)
- KIF5B (kinesin family member 5B)
- UBE2D1 (ubiquitin conjugating enzyme E2 D1)
- OTUB2 (OTU deubiquitinase, ubiquitin aldehyde binding 2)
- MAGEA6 (MAGE family member A6)
- MEPCE (methylphosphate capping enzyme)
- RNF126 (ring finger protein 126)
- SPAG5 (sperm associated antigen 5)
- CEBPD (CCAAT enhancer binding protein delta)
- FANCD2 (FA complementation group D2)
- CAND1 (cullin associated and neddylation dissociated 1)
- HNF4A (hepatocyte nuclear factor 4 alpha)
- XPO1 (exportin 1)
- USP36 (ubiquitin specific peptidase 36)
- SUMO2 (small ubiquitin like modifier 2)
- UBE2D3 (ubiquitin conjugating enzyme E2 D3)
- PNKP (polynucleotide kinase 3'-phosphatase)
- RABEP1 (rabaptin, RAB GTPase binding effector protein 1)
- RIGI (RNA sensor RIG-I)
- SOX2 (SRY-box transcription factor 2)
- SRRM2 (serine/arginine repetitive matrix 2)
- IPO4 (importin 4)
- USP5 (ubiquitin specific peptidase 5)
- KIF5A (kinesin family member 5A)
- UBC (ubiquitin C)
- PHF7 (PHD finger protein 7)
- USP39 (ubiquitin specific peptidase 39)
